Gene list: GOBP_REGULATION_OF_NUCLEAR_TRANSCRIBED_MRNA_CATABOLIC_PROCESS_NONSENSE_MEDIATED_DECAY
Species: Homo sapiens
Database: MSigDB 2026.2.Hs, GO biological process
Description: regulation of nuclear-transcribed mRNA catabolic process, nonsense-mediated decay
Exact source: GO:2000622

Members (19):
A1CF ALYREF APOBEC1 CASC3 DHX34 EIF4A3 HNRNPAB MAGOH NBAS PABPC1 RBM8A SMG1 SMG8 SMG9 SYNCRIP UPF1 UPF2 UPF3A UPF3B
